antisocial personality disorder
Danio rerio, Alliance of Genome Resources disease annotations

A personality disorder that involves a pervasive pattern of disregard for, and violation of, the rights of others that begins in childhood or early adolescence and continues into adulthood.

Identifier: DOID:10939
Synonyms: antisocial behavior; Antisocial Behavior Following Childhood Maltreatment, Susceptibility To; Antisocial Personalities; Antisocial Personality; Antisocial Personality Disorders; asocial personality
Parent terms: is a personality disorder
Evidence codes: IEA electronic annotation

Associated genes (7):
- cacng8a (calcium voltage-gated channel auxiliary subunit gamma 8a): implicated via orthology, IEA based on Cacng8 (Mmu)
- abcb4 (ATP binding cassette subfamily B member 4): implicated via orthology, IEA based on ABCB1 (Hsa)
- drd4-rs (dopamine receptor D4 related sequence): implicated via orthology, IEA based on DRD4 (Hsa)
- htr1b (5-hydroxytryptamine receptor 1B): implicated via orthology, IEA based on HTR1B (Hsa)
- drd4a (dopamine receptor D4a): implicated via orthology, IEA based on DRD4 (Hsa)
- drd4b (dopamine receptor D4b): implicated via orthology, IEA based on DRD4 (Hsa)
- cacng8b (calcium voltage-gated channel auxiliary subunit gamma 8b): implicated via orthology, IEA based on Cacng8 (Mmu)
